Disease: autosomal dominant tubulointerstitial kidney disease 1
Species: Xenopus laevis
Database: Alliance of Genome Resources disease annotations
Description: An autosomal dominant tubulointerstitial kidney disease characterized by elevated serum uric acid (hyperuricemia) due to low fractional excretion of uric acid, defective urinary concentrating ability, 'bland' urinary sediment, and progression to end-stage renal failure that has material basis in heterozygous mutation in the gene encoding uromodulin on chromosome 16p12.
Identifier: DOID:0061122
Synonyms: ADMCKD2; ADTKD1; familial gout-kidney disease; familial gouty nephropathy; familial juvenile gouty nephropathy; Familial Juvenile Hyperuricemic Nephropathy 1
Parent terms: is a autosomal dominant tubulointerstitial kidney disease; is a gout; is a cystic kidney disease
Evidence codes: IEA electronic annotation

Associated genes (1):
- umod.3.L (uromodulin (uromucoid, Tamm-Horsfall glycoprotein), gene 3 L homeolog): implicated via orthology, IEA based on UMOD (Hsa)
